Organism: Homo sapiens
Source: Probes & Drugs

Targets (10):
- TP53 (tumor protein p53): biochemical pActivity 4.5
- SMN1 (survival of motor neuron 1, telomeric): biochemical pActivity 4.92
- TMK: biochemical pActivity 5.3
- TK1 (thymidine kinase 1): biochemical pActivity 4.95
- MEN1 (menin 1): biochemical pActivity 4.4
- ALDH1A1 (aldehyde dehydrogenase 1 family member A1): biochemical pActivity 4.4
- CHRM1 (cholinergic receptor muscarinic 1): biochemical pActivity 4.85
- MAPT (microtubule associated protein tau): biochemical pActivity 4.4
- KMT2A (lysine methyltransferase 2A): biochemical pActivity 4.4
- MTOR (mechanistic target of rapamycin kinase): cellular pActivity 4.88

Compound: BROXURIDINE
